long QT syndrome 14
Saccharomyces cerevisiae S288C, Alliance of Genome Resources disease annotations

A long QT syndrome that has material basis in dominant inheritance of mutation in the CALM1 gene on chromosome 14q32.11.

Identifier: DOID:0110655
Synonyms: LQT14
Parent terms: is a autosomal dominant disease; is a long QT syndrome
Evidence codes: IEA electronic annotation

Associated genes (1):
- CMD1 (calmodulin): implicated via orthology, IEA based on CALM1 (Hsa)
